microRNA set: histone H2AT120 kinase activity (GO:1990244)
Species: Mus musculus
Database: miEAA, GO Annotations indirect mature

microRNAs (10):
- mmu-miR-3572-3p
- mmu-miR-466d-5p
- mmu-miR-466f
- mmu-miR-466i-5p
- mmu-miR-466k
- mmu-miR-466l-3p
- mmu-miR-466l-5p
- mmu-miR-5098
- mmu-miR-590-3p
- mmu-miR-696
